# Myocd

Organism: Rattus norvegicus
Source: miEAA, miRTarBase mature

microRNAs (2):
- rno-miR-145-5p
- rno-miR-9a-5p
